positive regulation of telomere maintenance (GO:0032206)
Homo sapiens, miEAA, GO Annotations indirect mature

microRNAs (413):
hsa-let-7a-3p hsa-let-7b-3p hsa-let-7b-5p hsa-let-7e-5p hsa-let-7f-1-3p hsa-miR-1-3p hsa-miR-100-5p hsa-miR-106a-3p hsa-miR-1182 hsa-miR-1200 hsa-miR-1207-3p hsa-miR-122-5p hsa-miR-1225-3p hsa-miR-1227-3p hsa-miR-1228-5p hsa-miR-122b-3p hsa-miR-1233-3p hsa-miR-124-3p hsa-miR-1247-3p hsa-miR-1248 hsa-miR-1251-5p hsa-miR-1252-3p hsa-miR-125a-3p hsa-miR-1273h-5p hsa-miR-1277-5p
hsa-miR-1285-3p hsa-miR-129-5p hsa-miR-1291 hsa-miR-1292-5p hsa-miR-1296-3p hsa-miR-1304-3p hsa-miR-130a-3p hsa-miR-130b-3p hsa-miR-130b-5p hsa-miR-132-3p hsa-miR-1323 hsa-miR-134-5p hsa-miR-1343-3p hsa-miR-137-3p hsa-miR-139-3p hsa-miR-141-5p hsa-miR-147a hsa-miR-148b-5p hsa-miR-149-3p hsa-miR-155-5p hsa-miR-15b-5p hsa-miR-16-5p hsa-miR-17-5p hsa-miR-1827 hsa-miR-183-5p
hsa-miR-185-5p hsa-miR-186-5p hsa-miR-190a-3p hsa-miR-1910-3p hsa-miR-1914-3p hsa-miR-1914-5p hsa-miR-192-5p hsa-miR-194-3p hsa-miR-196a-3p hsa-miR-1976 hsa-miR-200a-3p hsa-miR-200c-3p hsa-miR-203b-3p hsa-miR-21-3p hsa-miR-21-5p hsa-miR-210-3p hsa-miR-2110 hsa-miR-215-5p hsa-miR-218-5p hsa-miR-219b-3p hsa-miR-221-5p hsa-miR-223-5p hsa-miR-23a-3p hsa-miR-23a-5p hsa-miR-23b-5p
hsa-miR-24-3p hsa-miR-2467-3p hsa-miR-25-3p hsa-miR-25-5p hsa-miR-26b-5p hsa-miR-27a-3p hsa-miR-299-3p hsa-miR-299-5p hsa-miR-29b-1-5p hsa-miR-29b-2-5p hsa-miR-300 hsa-miR-301a-3p hsa-miR-301b-3p hsa-miR-302f hsa-miR-3074-5p hsa-miR-30a-5p hsa-miR-30b-3p hsa-miR-3116 hsa-miR-3118 hsa-miR-3120-5p hsa-miR-3123 hsa-miR-3124-3p hsa-miR-3135b hsa-miR-3144-5p hsa-miR-3149
hsa-miR-3150b-3p hsa-miR-3151-5p hsa-miR-3154 hsa-miR-3160-3p hsa-miR-3160-5p hsa-miR-3163 hsa-miR-3164 hsa-miR-3175 hsa-miR-3187-5p hsa-miR-3191-3p hsa-miR-3192-5p hsa-miR-32-5p hsa-miR-320e hsa-miR-324-3p hsa-miR-328-3p hsa-miR-329-3p hsa-miR-331-3p hsa-miR-335-3p hsa-miR-335-5p hsa-miR-338-5p hsa-miR-33a-3p hsa-miR-340-5p hsa-miR-342-5p hsa-miR-346 hsa-miR-34a-5p
hsa-miR-3612 hsa-miR-362-3p hsa-miR-363-3p hsa-miR-3652 hsa-miR-3664-5p hsa-miR-3666 hsa-miR-367-3p hsa-miR-3675-3p hsa-miR-3689a-3p hsa-miR-3689b-3p hsa-miR-3689c hsa-miR-369-3p hsa-miR-3691-3p hsa-miR-373-3p hsa-miR-374a-5p hsa-miR-374b-5p hsa-miR-374c-5p hsa-miR-375-3p hsa-miR-377-5p hsa-miR-378a-3p hsa-miR-378a-5p hsa-miR-381-3p hsa-miR-383-5p hsa-miR-3919 hsa-miR-3925-5p
hsa-miR-3929 hsa-miR-3934-5p hsa-miR-3940-3p hsa-miR-3941 hsa-miR-410-3p hsa-miR-423-3p hsa-miR-4252 hsa-miR-4257 hsa-miR-4261 hsa-miR-4268 hsa-miR-4271 hsa-miR-4279 hsa-miR-4291 hsa-miR-4295 hsa-miR-4306 hsa-miR-4310 hsa-miR-4324 hsa-miR-4423-5p hsa-miR-4430 hsa-miR-4433a-3p hsa-miR-4446-5p hsa-miR-4447 hsa-miR-4448 hsa-miR-4472 hsa-miR-4477b
hsa-miR-4478 hsa-miR-4481 hsa-miR-4487 hsa-miR-4496 hsa-miR-4501 hsa-miR-4510 hsa-miR-4522 hsa-miR-4524b-3p hsa-miR-4537 hsa-miR-454-3p hsa-miR-455-3p hsa-miR-4633-3p hsa-miR-4635 hsa-miR-4639-3p hsa-miR-4640-5p hsa-miR-4644 hsa-miR-4649-3p hsa-miR-4652-5p hsa-miR-4654 hsa-miR-4666a-3p hsa-miR-4666b hsa-miR-4680-5p hsa-miR-4683 hsa-miR-4684-5p hsa-miR-4689
hsa-miR-4691-5p hsa-miR-4719 hsa-miR-4722-3p hsa-miR-4722-5p hsa-miR-4723-5p hsa-miR-4725-3p hsa-miR-4726-5p hsa-miR-4727-5p hsa-miR-4728-5p hsa-miR-4745-5p hsa-miR-4753-3p hsa-miR-4755-5p hsa-miR-4762-5p hsa-miR-4768-3p hsa-miR-4768-5p hsa-miR-4769-3p hsa-miR-4769-5p hsa-miR-4784 hsa-miR-4793-3p hsa-miR-485-3p hsa-miR-485-5p hsa-miR-490-3p hsa-miR-491-5p hsa-miR-495-5p hsa-miR-498-5p
hsa-miR-4999-3p hsa-miR-5002-3p hsa-miR-5006-3p hsa-miR-5008-5p hsa-miR-5011-5p hsa-miR-504-3p hsa-miR-508-5p hsa-miR-5088-3p hsa-miR-5093 hsa-miR-511-3p hsa-miR-511-5p hsa-miR-513b-5p hsa-miR-517-5p hsa-miR-5186 hsa-miR-5189-5p hsa-miR-518d-5p hsa-miR-518e-5p hsa-miR-518f-5p hsa-miR-5195-5p hsa-miR-5197-5p hsa-miR-519a-5p hsa-miR-519b-5p hsa-miR-519c-5p hsa-miR-520c-5p hsa-miR-520g-5p
hsa-miR-522-5p hsa-miR-523-5p hsa-miR-526a-5p hsa-miR-539-3p hsa-miR-541-3p hsa-miR-542-3p hsa-miR-544a hsa-miR-544b hsa-miR-548a-3p hsa-miR-548ar-3p hsa-miR-548at-5p hsa-miR-548az-3p hsa-miR-548c-3p hsa-miR-548e-3p hsa-miR-548e-5p hsa-miR-548f-3p hsa-miR-550b-2-5p hsa-miR-5579-5p hsa-miR-558 hsa-miR-5580-3p hsa-miR-5582-3p hsa-miR-5584-5p hsa-miR-5589-3p hsa-miR-5692a hsa-miR-5692b
hsa-miR-5692c hsa-miR-5698 hsa-miR-572 hsa-miR-590-3p hsa-miR-592 hsa-miR-593-5p hsa-miR-597-5p hsa-miR-603 hsa-miR-604 hsa-miR-6072 hsa-miR-6074 hsa-miR-6077 hsa-miR-6086 hsa-miR-6089 hsa-miR-612 hsa-miR-6127 hsa-miR-6128 hsa-miR-6129 hsa-miR-6130 hsa-miR-6133 hsa-miR-6134 hsa-miR-615-3p hsa-miR-642a-5p hsa-miR-647 hsa-miR-6499-3p
hsa-miR-650 hsa-miR-6500-5p hsa-miR-6505-5p hsa-miR-6506-3p hsa-miR-651-3p hsa-miR-6510-3p hsa-miR-6511a-5p hsa-miR-6512-3p hsa-miR-6512-5p hsa-miR-6514-3p hsa-miR-6516-5p hsa-miR-654-5p hsa-miR-655-3p hsa-miR-658 hsa-miR-659-3p hsa-miR-660-3p hsa-miR-661 hsa-miR-665 hsa-miR-6720-5p hsa-miR-6727-3p hsa-miR-6731-5p hsa-miR-6742-3p hsa-miR-6742-5p hsa-miR-6746-5p hsa-miR-6747-3p
hsa-miR-6749-3p hsa-miR-6760-5p hsa-miR-6762-3p hsa-miR-6762-5p hsa-miR-6771-3p hsa-miR-6772-3p hsa-miR-6775-3p hsa-miR-6776-5p hsa-miR-6779-5p hsa-miR-6780a-5p hsa-miR-6780b-5p hsa-miR-6783-3p hsa-miR-6785-5p hsa-miR-6790-3p hsa-miR-6791-3p hsa-miR-6792-3p hsa-miR-6794-3p hsa-miR-6795-5p hsa-miR-6796-3p hsa-miR-6796-5p hsa-miR-6799-5p hsa-miR-6808-5p hsa-miR-6809-3p hsa-miR-6810-5p hsa-miR-6817-5p
hsa-miR-6818-5p hsa-miR-6820-3p hsa-miR-6821-3p hsa-miR-6829-3p hsa-miR-6830-3p hsa-miR-6833-3p hsa-miR-6835-3p hsa-miR-6842-3p hsa-miR-6845-5p hsa-miR-6849-3p hsa-miR-6851-3p hsa-miR-6858-5p hsa-miR-6860 hsa-miR-6867-5p hsa-miR-6869-5p hsa-miR-6870-5p hsa-miR-6873-5p hsa-miR-6874-3p hsa-miR-6874-5p hsa-miR-6883-5p hsa-miR-6884-5p hsa-miR-6887-5p hsa-miR-6888-3p hsa-miR-6888-5p hsa-miR-6891-3p
hsa-miR-6893-5p hsa-miR-6894-3p hsa-miR-7106-5p hsa-miR-7111-5p hsa-miR-7112-5p hsa-miR-7113-5p hsa-miR-7152-5p hsa-miR-7157-5p hsa-miR-7158-3p hsa-miR-7160-5p hsa-miR-7162-3p hsa-miR-744-5p hsa-miR-759 hsa-miR-764 hsa-miR-766-3p hsa-miR-766-5p hsa-miR-767-5p hsa-miR-7702 hsa-miR-7703 hsa-miR-7850-5p hsa-miR-7851-3p hsa-miR-7854-3p hsa-miR-7856-5p hsa-miR-8066 hsa-miR-8068
hsa-miR-8073 hsa-miR-8085 hsa-miR-8485 hsa-miR-889-3p hsa-miR-92a-3p hsa-miR-92b-3p hsa-miR-933 hsa-miR-939-3p hsa-miR-940 hsa-miR-96-5p hsa-miR-98-3p hsa-miR-99a-3p hsa-miR-99b-3p
